Organism: Candida albicans SC5314
Source: Gene Ontology annotations
Aspect: molecular function
Evidence codes: IBA biological aspect of ancestor

Genes annotated directly (1):
- CAALFM_C207240CA (uncharacterized protein): enables, IBA

GO term: succinyl-CoA:3-oxo-acid CoA-transferase activity
Catalysis of the reaction: succinyl-CoA + a 3-oxo acid = succinate + a 3-oxo-acyl-CoA.
Identifier: GO:0008260
Synonyms: 3-oxoacid CoA-transferase activity; Succinyl-CoA:3-ketoacid-CoA transferase
Parent terms: is a CoA-transferase activity
